Organism: Drosophila melanogaster
Source: Alliance of Genome Resources disease annotations
Evidence codes: IEA electronic annotation

Associated genes (15):
- p53 (p53): implicated via orthology, IEA based on TP53 (Hsa)
- IKKepsilon (I-kappaB kinase epsilon): implicated via orthology, IEA based on TBK1 (Hsa)
- Octbeta2R (Octopamine beta2 receptor): implicated via orthology, IEA based on ADRB1 (Hsa)
- Octbeta3R (Octopamine beta3 receptor): implicated via orthology, IEA based on ADRB1 (Hsa)
- Sod3 (Superoxide dismutase 3): implicated via orthology, IEA based on Sod1 (Mmu) | marker via orthology, IEA based on SOD1 (Hsa)
- Hsp60B (Heat shock protein 60B): implicated via orthology, IEA based on Hspd1 (Rno)
- Eaat1 (Excitatory amino acid transporter 1): implicated via orthology, IEA based on Slc1a1 (Mmu), Slc1a3 (Mmu)
- Sod1 (Superoxide dismutase 1): marker via orthology, IEA based on SOD1 (Hsa) | implicated via orthology, IEA based on Sod1 (Mmu)
- Hsp60D (Heat shock protein 60D): implicated via orthology, IEA based on Hspd1 (Rno)
- Hsp60A (Heat shock protein 60A): implicated via orthology, IEA based on Hspd1 (Rno)
- key (kenny): implicated via orthology, IEA based on OPTN (Hsa); IEA based on Optn (Mmu)
- CG6867 (uncharacterized protein): implicated via orthology, IEA based on MYOC (Hsa)
- Hsp60C (Heat shock protein 60C): implicated via orthology, IEA based on Hspd1 (Rno)
- Tl (Toll): implicated via orthology, IEA based on TLR4 (Hsa)
- Tehao (tehao): implicated via orthology, IEA based on TLR4 (Hsa)

Disease: low tension glaucoma
An open-angle glaucoma characterized by increased intrinsic resistance to aqueous outflow without known secondary causes, an anatomically narrow anterior chamber angle, or elevated intraocular pressure compared to the average population. Normal tension glaucoma has symptom progressive decreased vision and progressive loss of peripheral vision.
Identifier: DOID:13544
Synonyms: low tension glaucomas
Parent terms: is a open-angle glaucoma; is a optic nerve disease
